Enchondromatosis
Homo sapiens, Harmonizome dataset DisGeNET Gene-Disease Associations

Link: https://www.disgenet.org/browser/0/1/0/C0014084
Set type: disease
Association: gene-disease associations curated from genetic association studies
Measurement: genetic association by data aggregation from genome-wide association and other genetic association studies

Genes (22):
- ACVR2A (activin A receptor type 2A)
- ANGPTL4 (angiopoietin like 4)
- COL2A1 (collagen type II alpha 1 chain)
- CTNNB1 (catenin beta 1)
- EDIL3 (EGF like and discoidin domains 3)
- EXT1 (exostosin glycosyltransferase 1)
- EXT2 (exostosin glycosyltransferase 2)
- FGFR3 (fibroblast growth factor receptor 3)
- GNAS (GNAS complex locus)
- HIF1A (hypoxia inducible factor 1 subunit alpha)
- IDH1 (isocitrate dehydrogenase (NADP(+)) 1)
- IDH2 (isocitrate dehydrogenase (NADP(+)) 2)
- ITGB3 (integrin subunit beta 3)
- POLR1C (RNA polymerase I and III subunit C)
- POLR1D (RNA polymerase I and III subunit D)
- PTH (parathyroid hormone)
- PTH1R (parathyroid hormone 1 receptor)
- PTHLH (parathyroid hormone like hormone)
- PTPN11 (protein tyrosine phosphatase non-receptor type 11)
- STK11 (serine/threonine kinase 11)
- TCOF1 (treacle ribosome biogenesis factor 1)
- VEGFA (vascular endothelial growth factor A)
